nuclear receptor-mediated bile acid signaling pathway
Gallus gallus, Gene Ontology annotations

A nuclear receptor-mediated signaling pathway initiated by a bile acid binding to an intracellular receptor of the nuclear receptor protein family, and ending with regulation of a downstream cellular process, e.g. transcription.

Identifier: GO:0038185
Synonyms: farnesoid X receptor signaling pathway; FXR signaling pathway; intracellular bile acid receptor signaling pathway
Parent terms: is a bile acid signaling pathway; is a nuclear receptor-mediated signaling pathway
Aspect: biological process
Evidence codes: IEA electronic annotation

Genes annotated directly (2):
- NR1H4 (nuclear receptor subfamily 1 group H member 4): involved in, IEA
- VDR (vitamin D (1,25- dihydroxyvitamin D3) receptor): involved in, IEA
